Impaired continence
Homo sapiens, Human Phenotype Ontology gene annotations

Partial or total incontinence of bowel or bladder.

Identifier: HP:0031064
Parent terms: is a Impairment of activities of daily living
Child terms with annotated genes: Urinary incontinence (165); Bowel incontinence (51)

Genes with this phenotype in their diseases (3):
- ABCD1 (ATP binding cassette subfamily D member 1): Adrenomyeloneuropathy (ORPHA:139399, very frequent)
- ACSF3 (acyl-CoA synthetase family member 3): Combined malonic and methylmalonic acidemia (ORPHA:289504, occasional)
- ALDH18A1 (aldehyde dehydrogenase 18 family member A1): Autosomal recessive spastic paraplegia type 9B (ORPHA:447760, frequent)

Further genes annotated to more specific terms (188):
MORC2 SORD TBX1 WASHC5 SUFU SLC1A4 VANGL2 COMT GABRG2 ARX LRRC7 GP1BB STUB1 SMO CPT1C SQSTM1 NGF KCNT1 FUS SPG11 ISL1 XPR1 PDGFB COG5 SPG7
GABRA1 SLC44A1 GJC2 GBE1 ATL1 NF2 FGFR3 AP5Z1 POT1 SYNE1 FMR1 KMT2B TERT CYP7B1 CACNA1G DKK1 DMPK BIN1 ADNP CRKL TRAF7 DEPDC5 NEFL HLA-DRB1 ALMS1
GABRB3 NAA60 ZFYVE26 LRIG2 ZEB2 HSPD1 ACBD6 GALNT2 CLCNKB GABBR1 VANGL1 AKT1 PEX11B GBA2 FUZ DSTYK HACE1 TBXT KY SPAST KIF5A CHMP2B RNF170 SALL1 TBP
UFD1 PRDM8 TARDBP PSAP FARS2 SPTLC2 SLC12A3 SBF1 AUH IGHMBP2 HPS6 BORCS8 GALC CFAP43 PANK2 SMARCE1 TTR ATXN2 IFT57 JAM2 UBQLN2 TREM2 KCND3 MAPK1 FRYL
CAPN1 NOP56 JMJD1C SCN4A RETREG1 DACT1 TYROBP CHRNA4 SACS NEXMIF TOP2B RREB1 HMBS NOTCH3 FITM2 SIGMAR1 PIK3CA DDHD2 PDGFRB ATXN10 ERLIN1 TBCD MYO1H DNM2 NOTCH2NLC
ATXN8 HIRA TRIO EXT2 GGT1 COPB1 UBAP1 TIMM50 ZC4H2 MYF6 KCNC3 BCR ALS2 ALDH3A2 SCN9A CST3 FRMD5 MYORG TRMT2B RSRC1 TP63 DPH5 COQ2 TRPV4 BAP1
SLC9A6 MTMR14 RTN2 ZMYM2 MNX1 GNE DNMT1 CHRNB2 SLC20A2 SEC24C ARVCF SI BNC2 VCP CACNA1H FA2H PLP1 ATP13A2 GAA ARSA FLVCR1 VPS13C JRK HPSE2 HEXB
CRH HTRA1 SPTLC1 RYR1 CHRNA2 CABP4 HS6ST2 HLA-DQB1 EIF2AK2 PPFIA3 NIPA1 ATXN8OS SMARCB1
